orchitis
Homo sapiens, Alliance of Genome Resources disease annotations

Inflammation of a TESTIS. It has many features of EPIDIDYMITIS, such as swollen SCROTUM; PAIN; PYURIA; and FEVER. It is usually related to infections in the URINARY TRACT, which likely spread to the EPIDIDYMIS and then the TESTIS through either the VAS DEFERENS or the lymphatics of the SPERMATIC CORD.

Identifier: DOID:2518
Synonyms: inflammation of testis; Orchitides; orchititis
Parent terms: is a testicular disease
Evidence codes: IEA electronic annotation

Associated genes (11):
- TBX21 (T-box transcription factor 21): marker via orthology, IEA based on Tbx21 (Rno)
- IL6R (interleukin 6 receptor): marker via orthology, IEA based on Il6r (Rno)
- HNRNPH1 (heterogeneous nuclear ribonucleoprotein H1): implicated via orthology, IEA based on Hnrnph1 (Rno)
- CCL2 (C-C motif chemokine ligand 2): marker via orthology, IEA based on Ccl2 (Rno)
- HSPD1 (heat shock protein family D (Hsp60) member 1): implicated via orthology, IEA based on Hspd1 (Rno)
- CD86 (CD86 molecule): marker via orthology, IEA based on Cd86 (Rno)
- CCL5 (C-C motif chemokine ligand 5): implicated via orthology, IEA based on Ccl5 (Rno)
- CCR5 (C-C motif chemokine receptor 5): marker via orthology, IEA based on Ccr5 (Rno)
- SERPINA1 (serpin family A member 1): marker via orthology, IEA based on Serpina1 (Rno)
- PECAM1 (platelet and endothelial cell adhesion molecule 1): marker via orthology, IEA based on Pecam1 (Rno)
- INHA (inhibin subunit alpha): marker via orthology, IEA based on Inha (Rno)
